HD-TAC3
Homo sapiens, Probes & Drugs

Targets (4):
- HDAC1 (histone deacetylase 1): cellular pActivity 6.66
- HDAC2 (histone deacetylase 2): cellular pActivity 6.01
- HDAC3 (histone deacetylase 3): cellular pActivity 6.27
- NCOR2 (nuclear receptor corepressor 2): cellular pActivity 6.27
